Organism: Homo sapiens
Source: Harmonizome dataset PFOCR Pathway Figure Associations 2024
Set type: pathway
Association: protein-pathway associations extracted from figures in published literature
Measurement: association by literature curation

Genes (24):
- CD36 (CD36 molecule (CD36 blood group))
- CD4 (CD4 molecule)
- CD44 (CD44 molecule (IN blood group))
- CD47 (CD47 molecule)
- CHAD (chondroadherin)
- DMP1 (dentin matrix acidic phosphoprotein 1)
- DSP (desmoplakin)
- FADD (Fas associated via death domain)
- IL17RC (interleukin 17 receptor C)
- LCN2 (lipocalin 2)
- MMP13 (matrix metallopeptidase 13)
- MMP3 (matrix metallopeptidase 3)
- MMP9 (matrix metallopeptidase 9)
- NPNT (nephronectin)
- S100A3 (S100 calcium binding protein A3)
- S100A7 (S100 calcium binding protein A7)
- S100A9 (S100 calcium binding protein A9)
- TAB2 (TGF-beta activated kinase 1 (MAP3K7) binding protein 2)
- TAB3 (TGF-beta activated kinase 1 (MAP3K7) binding protein 3)
- TG (thyroglobulin)
- TRAF2 (TNF receptor associated factor 2)
- TRAF4 (TNF receptor associated factor 4)
- TRAF6 (TNF receptor associated factor 6)
- VWF (von Willebrand factor)

Gene set: PMC11087971__F4
The ECM-receptor interaction pathway and (B) the IL-17 signaling pathway (Pathway Figure Optical Character Recognition, )
Study: PMC11087971
Link: https://pfocr.wikipathways.org/figures/PMC11087971__F4.html
